Organism: Homo sapiens
Source: Enrichr library ENCODE and ChEA Consensus TFs from ChIP-X (part 1 of 2)
Set type: target genes near binding peaks of a transcription factor in ChIP experiments

Genes (3218):
C2orf76, ARPC4-TTLL3, RNF44, PRDM10, NACA, TIGAR, VPS29, CENPL, MMGT1, FGF18, TTLL12, MAU2, NDUFB7, APRT, DNAJC7, ANG, XRN1, ATXN1L, UNK, AHSA2P, FBXL19-AS1, MIR3191, ZZEF1, SRSF6, ABCA7,
ALS2, YTHDC2, INTS14, SPHK2, CIAO2B, DYNLT2B, FBXL9P, POLR2A, CCNYL1, DUS2, ZNF398, CELF1, C1orf220, LOC440600, INO80, HNRNPAB, STRAP, MIR3960, PGBD4, SSBP1, CSDE1, DYNC2I1, ECI1, RPL27A, SLC36A1,
EAF2, TPR, ATF2, MTMR4, SS18L1, USP30, TRIM33, ZFP64, SDCBP, SNORD74, XPNPEP3, ABCC10, LOC148413, FER, HES4, NUDT19, TMEM256, CLTB, ZFP91, NDUFB6, TEX9, TRAPPC2B, UQCC6, TM9SF4, CCDC12,
POR, PEF1, BRAF, HERC1, ZNF669, CUL3, ATP5F1E, MIR659, YBX3, SPATC1L, ACTMAP, SNAPC3, MAN2C1, NMT1, DHX29, GTPBP10, TRMT2A, H2AZ1, EFCAB14, DNAJA3, ZNF12, TP53I3, DDX5, CEP350, HDDC3,
SENP1, G6PD, TMEM183A, ZNF527, CFAP410, RAB33B, TBC1D19, ADCK5, SLC66A2, CD2AP, BTG1, MRPL19, RPL10A, TENT5A, NCAPG, TUBGCP4, C12orf57, SNHG3, HNRNPU, INTS12, LOC100506083, SMIM11, ATOSA, MAP3K12, ZFAND3,
CCT2, MIR3678, ATP5ME, MRPS27, THAP1, NOP56, ST13, UBAC2, NUMA1, MARCKS, IPMK, ALKBH2, NUP98, OSER1, MIX23, MIRLET7I, RAB8A, MTHFD2L, CLPTM1, NXT1, DORIP1, PFKFB4, USP15, SUGT1P3, SLC39A3,
CDC37, CHAF1A, NINJ1, HMBOX1, LMBRD2, RPS25, MAFF, RBL2, USO1, CNP, SLC30A5, CNNM2, PANK2, SLC5A6, RIBC2, CUL4A, PIK3R2, BRAT1, PKN2, TTLL5, CBLL1, ATP1A1-AS1, THAP8, FAM220A, FUNDC1,
MRPS7, MIDN, MRM3, ZBTB20, EMD, ZNF565, IDH3G, CYB561D2, GLB1L, GTF2H1, LOC100288846, SUGP1, RAD23A, LOC100507462, YBEY, DIAPH1, MON1B, ADAT1, IMMP1L, TAF11, ZNF133, OGFOD3, PTMA, UBR3, YTHDF2,
GOLM2, EXOSC3, CCDC124, THSD1P1, USP48, AURKA, RBMXL1, SNORD48, ZNF292, METTL26, WNK1, SNORA21, PIGO, SLC7A11, KLHL27, RELL2, BAG2, TACO1, TBC1D7, SRRM2, HSD3B7, XRCC6, MIR2861, TIPIN, HMGCR,
TIMM13, RPP38-DT, LDLR, SGSM2, MED20, TPP2, NUDT15, CRLF3, SOCS1, FUBP1, CKLF, MED23, DARS1, SELENOW, ADSS2, PIM1, ZMAT5, SEC13, PRR14, MAEA, MIR4741, SNRPA, DCTN1, GOLGA5, TMED5,
SNHG12, EP400P1, RBAK-RBAKDN, CPEB3, ZRANB3, SRSF7, MCL1, H2AX, MCEE, ATG12, CSGALNACT2, HMGN5, CFAP61, SLC4A1AP, CCNB1, NAP1L4, WDR27, CYB5B, SLU7, CDKN2D, FAM111A, ID3, SAV1, LRRC8A, CFAP43,
ZNF79, EED, HNRNPUL1, SNORA17B, EIF2AK2, LIG4, ZFAS1, KCTD9, DDIAS, RAB28, MSL2, ZNF799, SRSF1, ZHX1, RBM18, ZDHHC4, RNASEH2C, MIR4453, TMEM141, COL6A4P1, SRP19, TSEN34, VRK3, AP5Z1, CTDNEP1,
AURKAIP1, PSMA7, GCLC, P4HA1, NEURL2, RPP14, MRRF, RNF151, ODR4, FAM135A, RAB11B, PMS2, ZNF524, NKRF, TXNL4A, SREBF2, MRPS25, EMC7, DDX56, ABHD2, STK10, RPL37, OSGIN2, SLC25A33, VAC14,
SNAPC4, MED9, FDXACB1, YDJC, PTPN1, ARK2N, NIF3L1, BANF1, RBM39, ZNF276, PKNOX1, POLR1H, DRG2, ISY1, NOL11, COMMD8, CHTOP, NR1H2, CANX, LOC100288842, H3-3B, ZSCAN32, RPS15, TLCD1, BTBD10,
CDC20, MBTPS1, ZNF219, DRG1, FDPS, CCPG1, BCCIP, TP53I13, METTL23, LEPROTL1, INKA2, BAZ2A, COPS5, NDUFAF3, TRIP4, SRSF2, XRN2, TRMT5, ENOPH1, TRIP13, DMAP1, BNIP2, ANKHD1, SLC35E2A, FEM1B,
N4BP2, EIF2AK3, NAP1L1, TARBP2, TMEM116, RPS19, GOT2, TKFC, HIRIP3, NUP50, RNPC3, IRF2BP2, PIBF1, RPL14, MTERF3, ACBD6, TPST2, LARS1, BRD9, TXNL1, CREB3L2, TBCA, ARID1A, PGP, FRYL,
AHI1, CEBPE, HSPE1, C9orf43, ZNF286B, DCAF13, RAB5B, ZNF696, CYB5D1, PRPF40B, STX10, IARS1, C1RL-AS1, PER1, WARS2, ZNF181, RNF169, YTHDC1, PMF1-BGLAP, DBP, GDF9, ZNF33B, IST1, MRPL58, MIR425,
NKTR, ATR, PHIP, TP53INP2, SMNDC1, HACL1, POP7, ITPKC, SOX12, SNRNP25, ERGIC2, FBXL18, MIR3175, NFYC, HNRNPM, RO60, DNAJC21, HSPA13, NEMP1, PYGO2, WTAP, SAP30, PDCD7, BCAP31, ZDHHC7,
MUTYH, MAP3K7, CDC42SE2, CNTROB, COL1A1, SNORD1C, RALBP1, SMIM14, NSD3, LIG1, TSPAN4, PSMG1, MPC2, POLR3G, KIAA0319L, COQ9, SNORA50C, DIS3, NSUN4, ZNF3, ESPL1, HNRNPDL, SNHG9, NOP58, TERC,
LTV1, COMMD6, EFL1, RELCH, KDM5A, ZNF367, RPL22, MIR4738, EP400, SIRT5, RABL3, EIF2B2, CCDC88C, SPC25, ZFHX2, ERCC5, RBM12B, RAN, SC5D, HNRNPUL2-BSCL2, INTS13, PPP2R3B, HINT2, VRK2, MYBPC2,
FNBP4, CCM2, ANKRD17, DTYMK, DPAGT1, ATXN2L, KCNAB2, ORC2, FZD6, SLC33A2, TRA2A, PPP6C, VPS13C, MCM4, ZBTB6, DDX28, VAMP1, SNORA84, MIR4795, TBC1D13, FAM174C, MIR3190, MRPL2, H2BC5, NUF2,
MTBP, ERCC6L2-AS1, TNFAIP8, MIR3913-1, UCHL3, MPLKIP, CLPX, CCNG1, TRIP12, TMF1, MND1, BAZ1B, MPHOSPH10, RBM14, AKAP1, APEX1, DCTN4, ACYP2, LRRK1, ACTR3, CYC1, C1RL, SMIM7, OTUD6B, SEPTIN2,
TMEM41A, BMPR1A, ANKRD54, SFXN2, ZBED11, HMCES, SLC35E2B, SCYL3, MIR320A, USP22, PRUNE1, MRPL44, MYC, GMPS, H4C16, LTAP1, ATG9A, SMURF2, HSPA9, VPS45, S100A13, COPB2, PQBP1, RPL10, KBTBD2,
UBL3, DSTYK, EEFSEC, UTP18, BANP, PSEN1, CHURC1-FNTB, TXNDC12, LSR, PURG, TBCB, DNAAF19, TMBIM6, RNMT, CBX3P2, NUP85, ZNF155, R3HDM1, CEP57, RHOA, C21orf91, TLE3, ASH1L, TRIM24, ARL2BP,
FANCI, NDUFC2-KCTD14, IQCC, MIF4GD, NCOA4, NAB1, RAD51L3-RFFL, STX16-NPEPL1, THAP7-AS1, MIR17HG, MED1, NAGK, HSDL2, RSAD1, CLCN2, MIEN1, MAPK1IP1L, OXNAD1, C6orf89, ASXL1, TAF13, ZNF561, WRN, MNT, EXTL2,
IGHMBP2, AKT1S1, JOSD2, ACOX1, ZNF566, BRMS1, ZNRD2, ING3, YJU2, DDAH2, NDUFC2, TUBGCP5, ATAD2B, ULK3, MYL6, SRCAP, ANXA2R, CCDC88A, RANBP2, SEC23B, RAB35, APMAP, TIA1, ODAD3, SNORA24,
KLHL22, UBE3A, CARMIL1, CLCN6, PDS5A, SLC38A6, WDR38, ABHD3, PPM1D, ZFAND2A, OGA, TUBA1B, LOC100128164, CIDECP1, SCAF11, ARMC6, RNASET2, GAPDH, CNPY2, PARD6B, ZDHHC3, CAPNS1, MIR3153, ATRAID, ATF7,
GALT, DOHH, ARL6IP1, YTHDF3, POLR2L, LSG1, PABIR1, JAGN1, MTIF2, B2M, SLC25A11, EXOSC8, LOC100288069, ZNF783, GGPS1, HCFC1R1, MORN1, SMARCD2, BZW1, RPL17, HSPH1, PIGP, DARS2, TP53RK, RBM26-AS1,
MLF2, RBM4B, U2AF1, ABT1, MYLK-AS1, NFE2L2, TP53, MTR, CBY1, CD2BP2, MIF, OSBPL8, SRSF5, E4F1, LARP7, FZD7, ZNF408, BORCS8-MEF2B, JADE2, SNORD76, TMEM45A, HMGB2, SCAMP3, COQ8B, ARL6IP6,
LMNB1, UBE2R2, SLX4IP, SNAP47, TCF12, CLEC16A, IPO4, PRPF6, METTL3, PAXIP1, DLG1, FBXL14, WRAP53, OXSR1, KANSL1L, RBFA, PTRHD1, RPL34, RNF7, HSPA5, DDX27, MRPL13, AOPEP, ARPC4, TAF1B,
B4GALNT1, SNORD49B, HIRA, DLST, TMEM82, GORASP1, CCDC28A, THAP11, SLC12A2, ELAVL1, DGUOK, AFG2B, MRPS12, EPCIP-AS1, FIZ1, DDX19A, ISG20L2, C1D, DEPDC5, RPRD1B, MKRN2, PTDSS1, AQR, HEXD, ABI1,
ZNF23, ADPGK, TBC1D17, GATAD1, ARMC10, SAMD8, SETD9, ATP6V0D1, NDUFB9, ZNF706, RAD51C, EEF1A1, ASAH1, RPPH1, SCFD1, DCAF17, SCAMP4, PSMD9, HIBCH, NDUFA6, H1-10, NANP, ARID4B, RAB5C, SLC30A7,
SFI1, NOD1, STEEP1, GNB2, SNHG8, NGDN, JRK, CEP89, CISD2, LSM3, PA2G4, ACD, CSTF1, ATAD3A, ARMH1, COX14, MDH1B, NFKB2, NSUN3, CEP85, ATE1, WDR87, ZNF512B, CAPN10, PHF5A,
NOP16, CAB39L, KIAA0232, LOC100289230, ZNF559, ZBTB21, HIGD2A, CENPM, LOC100630918, LOC100506469, IBA57, LANCL2, UFC1, BOD1L1, ERCC6L2, ACO2, ZNF740, RPLP2, SUGP2, TRMO, RPS29, TIMM22, ZNF260, ATP5MC1, ECHDC1,
DDHD2, ABR, ZHX1-C8orf76, STAG1, PTPDC1, SLC38A2, ACADSB, ZW10, TMEM222, PRH1-PRR4, TUFM, PPP4R3B, CEP152, TXNIP, TIPARP-AS1, NUP133, NEIL3, SPG21, HAUS2, TRUB1, SART3, CCNJ, MBD3, C6orf62, MUS81,
DTWD2, LOC256880, PCNX4, KICS2, PSMB3, MANBA, NHP2, SBDS, PSME1, RLF, IFT20, WSB1, TROAP, MTRFR, NEK1, SCLT1, PTGR2, FKBPL, ZNF787, UQCC5, AP5S1, CCDC90B, EFHC1, HPD, TIMM44,
ZNF652, IPO11, PTOV1, SLC10A7, MIR22HG, HTRA2, NHEJ1, ADI1, SKP2, ARL2, RAD1, GBA1LP, SLC35E1, TEN1, ZNF837, ASTE1, ATP6V1F, NOTCH2NLA, CHD9, MIR4453HG, SYNGR4, SMDT1, MIR636, H1-4, ZNF668,
BRK1, ARMH3, ZNF337, TGS1, STK25, SMARCC1, TMEM127, MYSM1, DCLRE1B, GATAD2A, RACGAP1, ZNF143, ABCB10, CCDC86, TSLIG1, RPGRIP1L, KLHL8, SELENOT, SNORA71D, EFCAB11, JARID2, RPL15, MAD2L1, C4orf33, PSMD10,
SNORD12C, LOC150776, QKI, C20orf96, SNORA44, GTSE1, HSF2BP, LAMP1, NT5DC2, TSR3, APPL1, ATP5MJ, WDR74, CTDP1, SNRPD1, MTURN, POLD4, NUDT17, ARMC5, LOC728730, SPAG7, OSGEP, ASH2L, PSTK, CSNK1G2,
RABGGTB, SYVN1, FBXO42, BBS1, ENTR1, KCTD2, FLJ13224, POP4, CAAP1, CUTA, GTPBP2, ZNF174, DALRD3, HBQ1, RPS6KB2, TMEM183BP, CALR, LOC286190, CCNK, DNTTIP1, CD164, STK35, CUTC, DDX42, ZBTB5,
HSP90AB1, CATSPERD, WASHC5, SSU72, ZNF346, RAB3A, PPIG, ZBTB42, FBXO45, RNASE4, RAB1B, MTF2, ANKHD1-EIF4EBP3, CCDC43, SCRN2, KCTD18, RNFT2, ARF4, SMC3, NBPF1, NEK11, VEZT, NUP54, SESN1, PSMA5,
TMPO, OGDH, MRPS31, P3H1, TMEM143, KLHDC2, NUDT18, MRPL12, RBKS, EFTUD2, POLDIP3, OSBPL11, SUGCT, ABCC5, PEX11B, NMD3, CCT5, SLC66A1, VTI1B, MTMR6, FDXR, PPP1R15A, TOR1AIP1, EXO5, FBXO22,
DZIP3, TMEM87B, KMT2D, PAICS, BLOC1S5, TIMM17A, ESYT2, OPA3, ERG28, DDIT4, NSRP1, EEF1B2, ZNF764, LZIC, SNORD36B, DDX55, RANBP1, PFKFB2, PREPL, MAGI3, MTHFSD, ABCD1, NCAPH2, ARHGAP1, TMCO1,
STK38L, RPS26, PHRF1, GADD45A, ZNF460, TYW1, AMACR, SNORA78, SRSF11, TAOK1, GEMIN7, SUCO, ZBTB35, DNAJC25-GNG10, TIMM50, ZCCHC9, CCNL2, CHMP4B, MKNK2, FRAT2, CEP63, MTCH1, ZFTRAF1, TMEM107, UFSP2,
MAPK8IP3, CNOT6L, ABCF2, METTL9, TMEM147, ICE1, GTF2E1, TRMT10C, CLN5, ABI2, TASOR2, EPB41L4A-AS1, NOLC1, METTL16, GLCE, TMEM18, LOC100287944, LAMTOR1, SNORA6, FTO, NMRAL1, ANAPC2, FAM161A, FKBP3, HDAC3,
MAPK14, CDK2AP2, LARP4, PPP2CA, ADISSP, SEC24C, UROS, PKIG, WDR81, EWSR1, USP53, RNF166, DMTF1, EIF3J, CCDC174, GFI1, HELLS, ASF1B, TIMM10B, NELFA, DUS3L, MIR3184, SNHG7, RPIA, CLCN3,
CALM2, MOB1B, NUP153, FOXJ3, SECISBP2, SLC39A9, USPL1, EXOSC7, PIGL, UBC, AP3S2, MIEF2, DCUN1D5, CPSF1, WASHC4, AAGAB, WBP1L, TUBGCP6, LNPEP, MYL12B, PTPN4, DNAJC27-AS1, JUN, IRF9, HOMER1,
RUBCN, MAPKBP1, WFDC3, ULK4, PRICKLE4, UBE2H, GGA1, POMK, PLAA, TFPT, MRPS9, CARNMT1, FAM13B, PRPF38B, HNRNPC, COPS7B, SNORD105, HASPIN, ADAM9, TMEM101, ATP9B, TMEM208, POLR1B, KATNB1, RTF2,
NCBP2, COX7B, TRAPPC6B, FBXO24, LASP1, UBE2D3, ATXN1, BLOC1S6, GOLPH3, INO80E, PAK1, TMEM267, ACTR1B, TRIM37, LOC100507373, ANKRD49, LOC100507564, PRPF4, PRPF19, DHX36, TCAF1, CYP20A1, TBCCD1, RBBP7, SH3GL1,
PTEN, KIF2C, RMI1, RCOR1, TINF2, DHFR2, TPT1, GATAD2B, POLR3B, ECD, SLC25A32, RPS16, B3GAT3, TRMT6, PPP2R1A, EIF3H, MIR3651, CENPE, MORF4L1, FBXO33, YOD1, ACER3, LRR1, MGME1, BDP1,
ZBTB37, PMF1, LYSMD3, ANAPC10, NANS, SP4, GSTCD, ZNF426, UIMC1, PEX39, CHMP1B, SRF, ATP8A1, CCT8, MIR4757, HSBP1, ZCCHC2, EIF4H, BAK1, GPATCH3, ZSCAN31, STX16, FAM162A, C11orf24, HMOX2,
LDAF1, CIAO1, ODC1, CHAC2, TRIB1, MYNN, TAS1R1, TRAPPC4, TSLIG2, TSLIG3B, PTRH2, BTN2A2, YIPF3, SELENOH, SZRD1, LSM14B, SSR1, MMS22L, ZNF646, UBE2N, NR4A3, PPA2, NUDT5, ANAPC15, KHSRP,
MECR, COQ7, RCOR3, LOC143666, STK40, GPN3, RBL1, MOB4, HSPD1, RBAK, USP4, ESRRA, ELK4, SNAPC2, KCTD5, CETN2, GID8, DENR, KATNAL1, DHDDS, AIP, DBR1, GINM1, ARL2-SNX15, RAB21,
WBP4, PSMC3IP, AKIRIN1, CLK1, CCDC171, TSC1, METTL8, ARG2, PDCL3, COQ2, TARS1, EIPR1, XPO1, SACK1G, PIGC, FUS, KIAA1191, POLR2B, ATP5PF, LZTR1, GET4, ZC3H4, SF1, MIB2, PPOX,
SAMD10, PEX10, BDNF-AS, ECSIT, PCBP1-AS1, SSNA1, JUP, GTSE1-DT, STAM2, TRIM25, SNRNP70, DCAKD, CCNC, TAF7, NPM1, LRCH3, RHBDD3, PSMD11, TCTA, MOV10, PHF1, TRAPPC1, WDR77, GIN1, ERLIN1,
PCBP1, M6PR, XPC, WEE1, KPNA2, RPS14, OSBP, SPTY2D1, UBAP2L, ENSA, ZNF77, ANAPC13, MAD2L1BP, PDRG1, TSSC4, SVIP, MYO19, POLR1C, MCM3AP, CEP57L1, ZNF146, HNRNPK, DCAF1, SLBP, MRPL17,
SLF2, PIGW, WRAP73, STK11IP, MEF2A, BRF2, CDK5RAP1, ZNF697, AP3B1, ORMDL1, TDRD3, PATZ1, SRSF4, DOP1A, SLC25A19, MDH2, AGO3, BAP1, UBQLN4, CTSA, PRKCI, NKIRAS1, MAP4K2, TIMM17B, HEXIM2,
HIF1A, PABPC4, COASY, TMEM237, MROH8, SH3BGRL, ATF5, HECTD1, RICTOR, GUK1, CSPP1, THAP7, NARS1, FASTKD4, GNG3, BLOC1S5-TXNDC5, NRDC, YARS2, AFF4, ATOSB, ZNF384, CENPS, H2AZ2, PRCP, SLC39A13,
CYSTM1, CCN2, PIP4K2B, GRB2, MTHFR, ATG4A, PRPF40A, CKLF-CMTM1, CLP1, WDR62, PPM1G, ETF1, ARL4D, FBXO36, TRAPPC2, PLK4, ANKRD39, CDC25B, GNPTG, RERE, TFRC, RBM45, CDADC1, HPS4, SMC4,
SPATA7, ZBTB1, U2AF1L4, TMEM260, SMARCA5, ANXA7, LDAH, DEGS1, EIF2A, RTTN, POLR1G, FBXL12, STXBP3, LARP1B, RBM7, LAMTOR2, MAPKAPK2, PSMA3, OTUD4, KMT5B, KIAA0753, CCDC191, NSDHL, RAD54L, FUT2BP,
POLR2I, SKP1, SSR4, BMS1, PACS2, UBAP2, TTC32, B9D1, XBP1, NUFIP2, EEF1AKMT3, ERICH6, MRPL36, LDHA, CENPV, RNH1, FAU, SUV39H1, SAMM50, MBNL1, AIMP2, LYPD3, EPAS1, PAF1, ATG7,
CDKN2AIP, ELP6, LOC100289511, FCHSD2, EPB41L2, ING4, CNOT6, YME1L1, BTF3L4, INPP5A, CDC42, TRAPPC12, PHB2, ETFDH, RFT1, ANKRD10, YWHAQ, SS18, ZNF397, SNHG29, SOWAHC, LIAS, SRRT, RNF8, RPLP0,
SNORD49A, DCAF16, ZNF263, INTS4, C1orf174, SNF8, CCDC18, RAD52, RPL18, RAF1, PARD6A, COX11, LUC7L3, GRWD1, ALDOA, TFB1M, ZNF277, PAIP1, PHF8, LOC100379224, FAM53C, LYRM7, ZKSCAN2, RPS5, VPS4A,
EIF4A2, RRM1, AHI1-DT, NAA35, TMEM170B, NRBF2, UBAC2-AS1, ZCWPW1, TMEM179B, MTREX, SNAP29, CIPC, BYSL, KMT5C, TSGA10, SOCS4, ELL2, ZBTB25, RAPGEF6, EPC2, CCDC137, ANKRD13C, EHD1, ORMDL3, ZGRF1,
B4GALT7, THEM6, SCAND1, GGNBP2, MCM7, SENP2, ZNF518A, ANAPC4, YARS1, SRSF10, MTX1, PNN, PRKCE, RBM22, ZNF420, SREBF1, CDK12, THOC6, LINC00265, KBTBD3, SAP18, PLEKHM3, MRTFB, STT3A, EIF3K

Gene list: BRCA1_ENCODE
